# GO0046545 development of primary female sexual characteristics

Organism: Homo sapiens
Source: miEAA, miRWalk GO mature

microRNAs (11):
hsa-let-7a-5p, hsa-let-7c-5p, hsa-let-7f-5p, hsa-miR-15a-5p, hsa-miR-182-5p, hsa-miR-197-3p, hsa-miR-210-3p, hsa-miR-24-3p, hsa-miR-26b-5p, hsa-miR-335-5p, hsa-miR-7-5p
